Relations of Homo sapiens MKRN2 in curated interaction databases, through Pathway Commons

MKRN2 interacts with ACAT1 (BioGRID) [PMID 32460013]; ADCY1 (BioGRID) [PMID 32460013]; AGO1 (BioGRID) [PMID 29395067]; AGO2 (BioGRID) [PMID 29395067]; AGO3 (BioGRID) [PMID 29395067]; AHI1 (BioGRID) [PMID 32460013]; AIRIM (IntAct/BioGRID) [PMID 25416956]; ALG13 (BioGRID) [PMID 29395067]; ALMS1 (BioGRID) [PMID 29395067]; ALYREF (BioGRID) [PMID 33961781]; ANKRD26 (BioGRID) [PMID 29395067]; AP3D1 (BioGRID) [PMID 32460013]; APAF1 (BioGRID) [PMID 35831314]; APC (BioGRID) [PMID 29395067]; APOBEC3D (IntAct/BioGRID) [PMID 28514442, 33961781]; APP (BIND/BioGRID) [PMID 32460013]; ARF1 (BioGRID) [PMID 32460013]; ARF6 (BioGRID) [PMID 32460013]; ARL13B (BioGRID) [PMID 32460013]; ASAP1 (BioGRID) [PMID 32460013]; ASCC1 (BioGRID) [PMID 29395067]; ASCC3 (BioGRID) [PMID 29395067]; ATF1 (BioGRID) [PMID 32460013]; ATF2 (BIND) [PMID 15546613]; ATP2B1 (BioGRID) [PMID 32460013].
MKRN2 interacts with ATP6AP1 (BioGRID) [PMID 32460013]; ATP6V0D1 (BioGRID) [PMID 32460013]; ATRX (BioGRID) [PMID 32460013]; ATXN2 (BioGRID) [PMID 29395067, 32460013]; BAX (BioGRID) [PMID 32460013]; BCLAF1 (BioGRID) [PMID 32460013]; BCOR (IntAct/BioGRID) [PMID 27505670]; BMPR1A (BioGRID) [PMID 32460013]; BMPR1B (BioGRID) [PMID 32460013]; BRCA1 (BioGRID) [PMID 26831064]; BRIX1 (BioGRID) [PMID 32460013]; BSG (BioGRID) [PMID 32460013]; BVES (BioGRID) [PMID 32460013]; CAPRIN1 (BioGRID) [PMID 29395067]; CARM1 (BioGRID) [PMID 32460013]; CARNMT1 (IntAct/BioGRID) [PMID 26186194, 28514442, 33961781]; CASK (BioGRID) [PMID 32460013]; CASP2 (BioGRID) [PMID 32460013]; CASP3 (BioGRID) [PMID 32460013]; CASZ1 (BioGRID) [PMID 32460013]; CCDC138 (BioGRID) [PMID 29395067]; CCNB1 (BioGRID) [PMID 32460013]; CCND1 (BioGRID) [PMID 32460013]; CCND2 (BioGRID) [PMID 32460013]; CCND3 (BioGRID) [PMID 32460013].
MKRN2 interacts with CCT2 (BioGRID) [PMID 35831314]; CDC42 (BioGRID) [PMID 32460013]; CDC5L (BioGRID) [PMID 32460013]; CDH4 (BioGRID) [PMID 32460013]; CDK1 (BioGRID) [PMID 32460013]; CDT1 (BioGRID) [PMID 32460013]; CEBPA (BIND) [PMID 15588942]; CEBPD (BIND) [PMID 15588942]; CEBPE (BIND) [PMID 15588942]; CELF1 (BioGRID) [PMID 29395067]; CELSR2 (BioGRID) [PMID 32460013]; CEP131 (BioGRID) [PMID 29395067]; CEP192 (BioGRID) [PMID 29395067]; CEP290 (BioGRID) [PMID 32460013]; CEP85 (BioGRID) [PMID 29395067]; CFTR (IntAct) [PMID 36012204]; CHD7 (BioGRID) [PMID 32460013]; CLK1 (BioGRID) [PMID 26167880]; CLN5 (BioGRID) [PMID 32460013]; CNOT1 (BioGRID) [PMID 29395067]; CNOT10 (BioGRID) [PMID 29395067]; CNOT3 (BioGRID) [PMID 29395067]; CNOT9 (BioGRID) [PMID 29395067]; CNTN1 (BioGRID) [PMID 32460013]; CPEB4 (BioGRID) [PMID 29395067].
MKRN2 interacts with CREB1 (BioGRID) [PMID 32460013]; CREBBP (BIND) [PMID 15619633]; CSDE1 (BioGRID) [PMID 29395067]; CTBP2 (BioGRID) [PMID 32460013]; CTNNB1 (BioGRID) [PMID 32460013]; CUL3 (BioGRID) [PMID 35563538]; CYFIP1 (BioGRID) [PMID 32460013]; CYFIP2 (BioGRID) [PMID 32460013]; DAB1 (BioGRID) [PMID 32460013]; DAZL (BioGRID) [PMID 29395067]; DBN1 (BioGRID) [PMID 32460013]; DCAF4 (BioGRID) [PMID 37689310]; DDX3X (BioGRID) [PMID 32460013]; DHX57 (BioGRID) [PMID 29395067]; DLG1 (BioGRID) [PMID 32460013]; DLL1 (BioGRID) [PMID 32460013]; DLX2 (BioGRID) [PMID 32460013]; DNMT1 (BIND) [PMID 15688037]; DNMT3A (BIND) [PMID 15688037]; DNMT3B (BIND) [PMID 15688037]; DPYSL2 (BioGRID) [PMID 32460013]; DR1 (IntAct) [PMID 32814053]; DSCAML1 (BioGRID) [PMID 32460013]; DTNBP1 (BioGRID) [PMID 32460013]; DYNC1H1 (BioGRID) [PMID 32460013].
MKRN2 interacts with DYNC2H1 (BioGRID) [PMID 32460013]; E2F1 (BIND/BioGRID) [PMID 10766737, 11799067, 32460013]; E2F2 (BIND) [PMID 10766737]; E2F3 (BIND) [PMID 10766737]; E2F4 (BIND) [PMID 10766737, 11799067, 15525513, 15782160]; EGFR (BioGRID) [PMID 32460013]; EHMT2 (BioGRID) [PMID 32460013]; EIF3F (IntAct/BioGRID) [PMID 32296183]; EIF4ENIF1 (BioGRID) [PMID 29395067]; ELAVL2 (IntAct/BioGRID) [PMID 28514442, 33961781]; ELP3 (BIND) [PMID 15616580]; EML1 (BioGRID) [PMID 32460013]; EN2 (BioGRID) [PMID 32460013]; EP300 (BioGRID) [PMID 32460013]; EPHA3 (BioGRID) [PMID 32460013]; EPHA4 (BioGRID) [PMID 32460013]; EPHA7 (BioGRID) [PMID 32460013]; EPHA8 (BioGRID) [PMID 32460013]; EPHB3 (BioGRID) [PMID 32460013]; EPRS1 (BioGRID) [PMID 32460013]; ERBB2 (BioGRID) [PMID 32460013]; ERCC6 (BioGRID) [PMID 32460013]; EXT1 (BioGRID) [PMID 32460013]; EZH1 (BioGRID) [PMID 32460013]; EZH2 (IntAct/BioGRID) [PMID 26496610, 32460013].
MKRN2 interacts with FAM120A (BioGRID) [PMID 29395067]; FAS (BioGRID) [PMID 34917906]; FGFR1 (BioGRID) [PMID 32460013]; FGFR3 (BioGRID) [PMID 32460013]; FMR1 (BioGRID) [PMID 29395067, 32460013]; FOXC1 (BioGRID) [PMID 32460013]; FOXO6 (BioGRID) [PMID 32460013]; FOXP2 (BioGRID) [PMID 32460013]; FUBP3 (BioGRID) [PMID 29395067]; FUS (BioGRID) [PMID 32460013]; FYN (BioGRID) [PMID 32460013]; FYTTD1 (BioGRID) [PMID 32460013]; FZD1 (BioGRID) [PMID 32460013]; FZD3 (BioGRID) [PMID 32460013]; G3BP2 (BioGRID) [PMID 29395067]; GARRE1 (BioGRID) [PMID 29395067]; GART (BioGRID) [PMID 32460013]; GDF11 (BioGRID) [PMID 32460013]; GLE1 (BioGRID) [PMID 29395067, 32460013]; GLI2 (BioGRID) [PMID 32460013]; GLI3 (BioGRID) [PMID 32460013]; GTF3C3 (IntAct) [PMID 32814053]; H3-4 (BIND) [PMID 15619633, 16025112]; H4C1 (BIND) [PMID 15688037]; H4C11 (BIND) [PMID 15688037].
MKRN2 interacts with H4C12 (BIND) [PMID 15688037]; H4C13 (BIND) [PMID 15688037]; H4C14 (BIND) [PMID 15688037]; H4C15 (BIND) [PMID 15688037]; H4C16 (BIND) [PMID 15688037]; H4C2 (BIND) [PMID 15688037]; H4C3 (BIND) [PMID 15688037]; H4C4 (BIND) [PMID 15688037]; H4C5 (BIND) [PMID 15688037]; H4C6 (BIND) [PMID 15688037]; H4C8 (BIND) [PMID 15688037]; H4C9 (BIND) [PMID 15688037]; HDAC1 (BIND/BioGRID) [PMID 15619633, 15688037, 32460013]; HDAC2 (BIND) [PMID 15619633]; HDAC3 (BIND) [PMID 15619633]; HDAC4 (BIND/BioGRID) [PMID 15619633, 32460013]; HDAC5 (BIND) [PMID 15619633]; HDAC6 (BioGRID) [PMID 32460013]; HELZ (BioGRID) [PMID 29395067]; HES1 (BIND) [PMID 15546612]; HES4 (BioGRID) [PMID 32460013]; HIBCH (IntAct/BioGRID) [PMID 26186194, 28514442, 33961781]; HIF1A (BioGRID) [PMID 32460013]; HNRNPC (BioGRID) [PMID 33961781]; HNRNPCL1 (BioGRID) [PMID 33961781].
MKRN2 interacts with HNRNPCL2 (BioGRID) [PMID 33961781]; HNRNPDL (BioGRID) [PMID 26186194]; HNRNPR (BioGRID) [PMID 29395067]; HNRNPUL2 (BioGRID) [PMID 33961781]; HTT (IntAct) [PMID 17500595, 32814053]; IARS1 (BioGRID) [PMID 32460013]; ID4 (BioGRID) [PMID 32460013]; IFNAR2 (BioGRID) [PMID 35794827]; IFT20 (BioGRID) [PMID 32460013]; IGF2BP1 (BioGRID) [PMID 29395067, 32460013]; IGF2BP2 (BioGRID) [PMID 29395067]; IGF2BP3 (BioGRID) [PMID 32560817, 33961781]; IRS2 (BioGRID) [PMID 32460013]; ISL2 (BioGRID) [PMID 32460013]; ITFG1 (BioGRID) [PMID 25437307]; ITGA6 (BioGRID) [PMID 32460013]; JUN (BIND) [PMID 15546613]; KAT2B (BIND) [PMID 15616580]; KDM1A (BioGRID) [PMID 32460013]; KHDRBS1 (BioGRID) [PMID 32460013]; KIAA0753 (BioGRID) [PMID 29395067]; KIF3A (BioGRID) [PMID 32460013]; KRT25 (BIND) [PMID 15546612]; LAMB1 (BioGRID) [PMID 32460013]; LARP1 (BioGRID) [PMID 32460013].
MKRN2 interacts with LARP1B (BioGRID) [PMID 29395067]; LARP4 (BioGRID) [PMID 29395067]; LARP4B (BioGRID) [PMID 29395067, 33961781]; LARS1 (BioGRID) [PMID 32460013]; LIMK1 (BioGRID) [PMID 32460013]; LONP1 (BioGRID) [PMID 35831314]; LRP8 (BioGRID) [PMID 32460013]; LSM12 (BioGRID) [PMID 29395067]; LSM14A (BioGRID) [PMID 29395067]; LUC7L2 (BioGRID) [PMID 26186194]; MACF1 (BioGRID) [PMID 32460013]; MAGI2 (BioGRID) [PMID 32460013]; MAP1B (BioGRID) [PMID 32460013]; MARF1 (BioGRID) [PMID 29395067]; MECP2 (BIND) [PMID 14633992]; MEX3B (BioGRID) [PMID 29395067]; MIB1 (BioGRID) [PMID 32460013]; MKRN1 (BioGRID) [PMID 29395067, 32460013]; MKRN3 (BioGRID) [PMID 32460013]; MNAT1 (BioGRID) [PMID 32460013]; MOV10 (BioGRID) [PMID 29395067]; MTOR (BioGRID) [PMID 32460013]; MYC (BioGRID) [PMID 32460013]; MYCN (BioGRID) [PMID 35013218]; MYH10 (BioGRID) [PMID 32460013].
MKRN2 interacts with MYH9 (BioGRID) [PMID 32460013]; MYO6 (BioGRID) [PMID 32460013]; MYO7A (BioGRID) [PMID 32460013]; NCS1 (BioGRID) [PMID 32460013]; NDN (IntAct/BioGRID) [PMID 24722188, 26871637]; NEDD4L (BioGRID) [PMID 32460013]; NEURL1 (BioGRID) [PMID 32460013]; NFIB (BioGRID) [PMID 32460013]; NFX1 (BioGRID) [PMID 29395067]; NHLRC2 (BioGRID) [PMID 30397336]; NIFK (BioGRID) [PMID 26186194]; NKAPD1 (IntAct/BioGRID) [PMID 28514442, 33961781]; NOP53 (BioGRID) [PMID 33961781]; NOTCH1 (BioGRID) [PMID 32460013]; NOTCH2 (BioGRID) [PMID 32460013]; NOTCH3 (BioGRID) [PMID 32460013]; NRCAM (BioGRID) [PMID 32460013]; NTNG2 (BioGRID) [PMID 32460013]; NUMB (BioGRID) [PMID 32460013]; NUP42 (BioGRID) [PMID 29395067, 32460013, 33961781]; NXF1 (IntAct/BioGRID) [PMID 28514442, 33961781]; ODF2 (BioGRID) [PMID 32460013]; OFD1 (BioGRID) [PMID 29395067]; OPA1 (BioGRID) [PMID 32460013]; OTUD4 (BioGRID) [PMID 29395067].
MKRN2 interacts with P2RX4 (BioGRID) [PMID 32460013]; PABPC1 (BioGRID) [PMID 29395067, 32460013]; PABPC4 (BioGRID) [PMID 29395067, 32460013]; PABPC5 (BioGRID) [PMID 33961781]; PABPN1 (BioGRID) [PMID 32460013]; PABPN1L (BioGRID) [PMID 33961781]; PAIP1 (IntAct/BioGRID) [PMID 26186194, 28514442, 29395067, 33961781]; PAIP2 (BioGRID) [PMID 29395067]; PAIP2B (BioGRID) [PMID 33961781]; PAN2 (BioGRID) [PMID 29395067]; PAN3 (BioGRID) [PMID 29395067]; PANK2 (BioGRID) [PMID 32460013]; PARD3 (BioGRID) [PMID 32460013]; PARP1 (BioGRID) [PMID 35013556, 35831314]; PARP12 (IntAct/BioGRID) [PMID 28514442, 29395067, 33961781]; PATL1 (BioGRID) [PMID 29395067]; PAX2 (BioGRID) [PMID 32460013]; PAX8 (BioGRID) [PMID 31391550]; PCNT (BioGRID) [PMID 29395067]; PDE4D (BioGRID) [PMID 32460013]; PDLIM2 (BioGRID) [PMID 28378844]; PIAS2 (BIND) [PMID 15580267]; PITPNA (BioGRID) [PMID 32460013]; PKHD1 (BioGRID) [PMID 32460013]; PKM (BioGRID) [PMID 32460013].
MKRN2 interacts with PLAG1 (BioGRID) [PMID 32460013]; PLD1 (BioGRID) [PMID 32460013]; PLEKHA4 (BioGRID) [PMID 31091453]; PLEKHH2 (BioGRID) [PMID 29395067]; PLRG1 (BioGRID) [PMID 32460013]; POLR2A (BIND) [PMID 15546612]; POU4F1 (BioGRID) [PMID 32460013]; PPT1 (BioGRID) [PMID 32460013]; PRKCA (BioGRID) [PMID 32460013]; PRKG1 (BioGRID) [PMID 32460013]; PRKN (BioGRID) [PMID 35256949, 35509820]; PROX1 (BioGRID) [PMID 32460013]; PRPF19 (BioGRID) [PMID 32460013]; PRR3 (BioGRID) [PMID 33961781]; PRRC2A (BioGRID) [PMID 29395067]; PRRC2B (BioGRID) [PMID 29395067]; PRRC2C (BioGRID) [PMID 29395067]; PTBP3 (BioGRID) [PMID 33961781]; PTCH1 (BioGRID) [PMID 32460013]; PTPRA (BioGRID) [PMID 32460013]; PUM1 (BioGRID) [PMID 29395067]; PUM2 (BioGRID) [PMID 29395067]; R3HDM1 (BioGRID) [PMID 29395067]; R3HDM2 (BioGRID) [PMID 29395067]; RAB8A (BioGRID) [PMID 32460013].
MKRN2 interacts with RACK1 (IntAct/BioGRID) [PMID 25416956, 32296183]; RAE1 (BioGRID) [PMID 32460013]; RAP1GDS1 (BioGRID) [PMID 35831314]; RB1 (BioGRID) [PMID 32460013]; RB1CC1 (BioGRID) [PMID 34226595]; RBCK1 (IntAct/BioGRID) [PMID 22493164]; RBL2 (BIND) [PMID 15525513]; RBM47 (BioGRID) [PMID 29395067]; RBM4B (IntAct/BioGRID) [PMID 26186194, 28514442, 33961781]; RBMS1 (BioGRID) [PMID 29395067]; RBMS2 (BioGRID) [PMID 33961781]; RBPJ (BIND/BioGRID) [PMID 15546612, 32460013]; RC3H1 (BioGRID) [PMID 29395067]; RC3H2 (BioGRID) [PMID 29395067]; RELA (BioGRID) [PMID 28378844]; REST (BIND) [PMID 15035981]; RHEB (BioGRID) [PMID 32460013]; RHOA (BioGRID) [PMID 32460013]; RHOB (BioGRID) [PMID 32460013]; RIMS2 (BioGRID) [PMID 32460013]; RNF214 (BioGRID) [PMID 29395067]; RNF43 (BioGRID) [PMID 35676246]; ROBO1 (BioGRID) [PMID 32460013]; RPS20 (BioGRID) [PMID 34079125]; RTN4 (BioGRID) [PMID 32460013].
MKRN2 interacts with S1PR1 (BioGRID) [PMID 32460013]; SARM1 (BioGRID) [PMID 32460013]; SATB2 (BioGRID) [PMID 32460013]; SDCCAG8 (BioGRID) [PMID 32460013]; SDK1 (BioGRID) [PMID 32460013]; SECISBP2 (BioGRID) [PMID 29395067]; SEMA3A (BioGRID) [PMID 32460013]; SEMA3D (BioGRID) [PMID 32460013]; SEMA4B (BioGRID) [PMID 32460013]; SEMA4D (BioGRID) [PMID 32460013]; SEMA4F (BioGRID) [PMID 32460013]; SEMA6A (BioGRID) [PMID 32460013]; SEMA6C (BioGRID) [PMID 32460013]; SEMA6D (BioGRID) [PMID 32460013]; SERBP1 (BioGRID) [PMID 34079125]; SHARPIN (IntAct/BioGRID) [PMID 30561431]; SIRT6 (BioGRID) [PMID 32460013]; SIX1 (BioGRID) [PMID 32460013]; SLIT1 (BioGRID) [PMID 32460013]; SLIT2 (BioGRID) [PMID 32460013]; SMARCA4 (BIND) [PMID 15035981, 15616580]; SMARCA5 (BIND) [PMID 15616580]; SMARCC2 (BIND) [PMID 15035981]; SMG1 (BioGRID) [PMID 29395067]; SMG5 (BioGRID) [PMID 29395067].
MKRN2 interacts with SMG7 (BioGRID) [PMID 29395067]; SMG8 (BioGRID) [PMID 29395067]; SNRNP70 (IntAct/BioGRID) [PMID 28514442, 29802200, 33961781]; SP1 (BIND) [PMID 15619633]; SP3 (BIND) [PMID 15619633]; SRRT (BioGRID) [PMID 32460013]; SRSF3 (BioGRID) [PMID 33961781]; STAU2 (BioGRID) [PMID 29395067]; STIL (BioGRID) [PMID 32460013]; STIP1 (BioGRID) [PMID 33239621]; SUN1 (BioGRID) [PMID 32460013]; SUPT16H (BIND) [PMID 15546612]; SYNCRIP (BioGRID) [PMID 29395067]; SYNE1 (BioGRID) [PMID 32460013]; SYNE2 (BioGRID) [PMID 32460013]; SYNJ1 (BioGRID) [PMID 32460013]; TAF1 (BioGRID) [PMID 32460013]; TAGLN (IntAct) [PMID 32774160]; TARDBP (IntAct) [PMID 32814053]; TBC1D32 (BioGRID) [PMID 32060556]; TBCB (BioGRID) [PMID 35831314]; TBX3 (BioGRID) [PMID 32460013]; TDRD3 (BioGRID) [PMID 29395067]; TDRD7 (BioGRID) [PMID 29395067]; TENM3 (BioGRID) [PMID 32460013].
MKRN2 interacts with TGIF2 (BioGRID) [PMID 32460013]; THRAP3 (BioGRID) [PMID 32460013, 33961781]; TM9SF4 (IntAct/BioGRID) [PMID 26496610]; TMEM30A (BioGRID) [PMID 32460013]; TNIP2 (IntAct/BioGRID) [PMID 30561431]; TNRC6A (BioGRID) [PMID 29395067]; TNRC6B (BioGRID) [PMID 29395067]; TNRC6C (BioGRID) [PMID 29395067]; TOP2A (BioGRID) [PMID 32460013]; TOP2B (BioGRID) [PMID 32460013]; TOP3B (BioGRID) [PMID 29395067]; TP53 (BioGRID) [PMID 32194692, 32460013]; TRA2A (BioGRID) [PMID 26186194]; TRA2B (BioGRID) [PMID 29395067]; TRIM56 (BioGRID) [PMID 29395067]; TRIO (BioGRID) [PMID 32460013]; TRIP11 (BioGRID) [PMID 29395067]; TRIP4 (BioGRID) [PMID 29395067]; TRNP1 (BioGRID) [PMID 32460013]; TULP3 (BioGRID) [PMID 32460013]; TUT7 (BioGRID) [PMID 29395067]; TYRO3 (BioGRID) [PMID 32460013]; UBA1 (BioGRID) [PMID 35271311]; UBAP2L (BioGRID) [PMID 29395067]; UBB (BioGRID) [PMID 32460013].
MKRN2 interacts with UBE2D1 (IntAct/BioGRID) [PMID 25416956, 32194692, 32296183]; UBE2D4 (IntAct/BioGRID) [PMID 25416956, 32296183]; UBE2K (BioGRID) [PMID 19549727]; UBE2L3 (BioGRID) [PMID 32560817]; UBE2O (BioGRID) [PMID 36273042]; UBQLN2 (BioGRID) [PMID 33277362]; UFL1 (BioGRID) [PMID 32807901]; UNC13B (BioGRID) [PMID 32460013]; UNC5C (BioGRID) [PMID 32460013]; UPF1 (BioGRID) [PMID 29395067]; USP10 (BioGRID) [PMID 29395067]; VASP (BioGRID) [PMID 32460013]; VPS35 (BioGRID) [PMID 32460013]; WDR36 (BioGRID) [PMID 32460013]; WNT10B (BioGRID) [PMID 32460013]; WNT11 (BioGRID) [PMID 32460013]; WNT3 (BioGRID) [PMID 32460013]; WNT5A (BioGRID) [PMID 32460013]; XPO1 (BioGRID) [PMID 26673895]; XRN2 (BioGRID) [PMID 35831314]; YTHDF2 (BioGRID) [PMID 29395067]; YTHDF3 (BioGRID) [PMID 29395067]; ZC3H11A (BioGRID) [PMID 32460013, 33961781]; ZC3H14 (BioGRID) [PMID 32460013, 33961781]; ZC3H18 (IntAct/BioGRID) [PMID 28514442, 33961781].
MKRN2 interacts with ZC3H7A (BioGRID) [PMID 29395067]; ZC3HAV1 (BioGRID) [PMID 29395067]; ZCCHC3 (BioGRID) [PMID 29395067]; ZFC3H1 (IntAct/BioGRID) [PMID 28514442]; ZFP36 (BioGRID) [PMID 29395067]; ZIC2 (BioGRID) [PMID 32460013].